microRNA set: Xpnpep3
Species: Mus musculus
Database: miEAA, NPInter mature

microRNAs (12):
- mmu-miR-470-3p
- mmu-miR-592-5p
- mmu-miR-484
- mmu-miR-382-3p
- mmu-miR-1a-3p
- mmu-miR-669e-5p
- mmu-miR-1969
- mmu-miR-431-3p
- mmu-miR-465b-3p
- mmu-miR-206-3p
- mmu-miR-465c-3p
- mmu-miR-465a-3p
